Set: response to nitrogen compound
Species: Homo sapiens
Database: Harmonizome dataset GO Biological Process Annotations 2015
Description: Any process that results in a change in state or activity of a cell or an organism (in terms of movement, secretion, enzyme production, gene expression, etc.) as a result of a nitrogen compound stimulus. (Gene Ontology, GO_1901698)
Link: http://amigo.geneontology.org/amigo/term/GO:1901698
Set type: biological process

Genes (626):
AACS, AANAT, AARS1, ABAT, ABCC2, ABCC4, ABL1, ACSL6, ACVR1C, ADA, ADCY1, ADCY2, ADCY3, ADCY4, ADCY5, ADCY6, ADCY7, ADCY8, ADCY9, ADIPOQ, ADM, ADRA1B, ADSS2, AGRP, AGTR2,
AGXT, AIF1, AKAP6, AKAP9, AKT1, AKT2, ALDH3A1, ALDOC, ANXA1, AOC1, APEX1, APLP1, APOBEC1, APOC3, APOE, APRT, AQP1, AQP2, AQP8, AQP9, AREG, ARG1, ARHGEF2, ASCL1, ASNS,
ASS1, ATP1A2, ATP2B4, ATP4B, ATP6V0E1, ATRX, AVP, AVPR1A, AVPR1B, AVPR2, BAD, BCHE, BCKDHB, BCL2, BCL2L1, BDH1, BDNF, BHMT, BIRC2, BLK, BLM, BMP7, BRAF, BRCA1, BSG,
BTG2, C2CD5, C5AR1, CACYBP, CAD, CAMP, CAPN10, CAPN2, CARD9, CARM1, CASP1, CASQ2, CAV1, CCKAR, CCL19, CCL2, CCN2, CCNA2, CCND1, CCNG1, CCR7, CDH1, CDK1, CDK2, CDKN1A,
CDKN1B, CDO1, CEBPA, CEBPB, CFL1, CFTR, CGAS, CHEK1, CHRNA4, CHRNB2, CHUK, CITED1, CNGA3, CNR1, CNR2, COL16A1, COL1A1, COL1A2, COL3A1, COL4A1, COL5A2, COL6A1, CPEB1, CPEB2, CPEB3,
CPEB4, CPS1, CREB1, CREM, CRH, CRHBP, CRHR1, CRHR2, CRY1, CSK, CTNNA1, CTNNB1, CXCL12, CYBA, CYC1, CYP11A1, CYP17A1, CYP2E1, DAG1, DBH, DCC, DDC, DDX1, DDX21, DENND4C,
DGKQ, DHFR, DHODH, DHX36, DIAPH1, DMTN, DNMT1, DNMT3A, DNMT3B, DPEP1, DPYSL2, DRD1, DRD2, DRD3, DRD4, DRD5, DUOX1, DUOX2, DUSP1, EDN1, EDNRA, EGFR, EGLN1, EGR1, EGR2,
EGR3, EGR4, EIF2B1, EIF2B2, EIF2B3, EIF2B4, EIF2B5, EN1, ENPP1, EPM2AIP1, EREG, F7, FABP3, FER, FFAR4, FGR, FKBP1A, FLT3, FOS, FOSB, FOSL1, FOSL2, FOXO1, FYN, GABRA1,
GABRB1, GABRB2, GABRB3, GABRG2, GAL, GALP, GATM, GCG, GCGR, GCK, GCNT1, GFPT1, GGH, GHRHR, GHSR, GIP, GJA1, GLP1R, GLP2R, GNAI1, GNAL, GNAO1, GNAT3, GNB1, GNB2,
GNB3, GNB4, GNG10, GNG11, GNG12, GNG13, GNG2, GNG3, GNG4, GNG5, GNG7, GNG8, GNRHR, GOT1, GPD1, GPER1, GPIHBP1, GPLD1, GPR173, GPR22, GPRC6A, GPX1, GRIN1, GRIN2A, GSK3A,
GSN, GSS, GSTM2, HADH, HADHA, HCK, HCN1, HCN2, HCN3, HCN4, HCRTR1, HCRTR2, HDAC2, HDAC5, HDAC9, HHEX, HLCS, HMGCS1, HMOX1, HNMT, HOMER1, HPRT1, HRH1, HSD11B2, HSP90B1,
HTR1B, HTR3A, ICAM1, IFIT1, IFNA10, IFNA14, IFNA16, IFNA17, IFNA21, IFNA4, IFNA5, IFNA6, IFNA7, IFNA8, IFNB1, IFNE, IFNK, IFNW1, IGF2, IGFBP5, IL10, IL13, IL1B, IL1RN, IL6,
INHBB, INPP5K, INPPL1, INSIG2, INSR, IPO5, IRAK1, IRAK3, IRF3, IRF5, IRS1, IRS2, ITGA2, ITPR2, JAG1, JUN, JUNB, JUND, JUP, KAT2B, KCNC2, KCNE1, KCNJ11, KCNJ8, KCNK1,
KCNQ1, KLF1, KLF10, KLF11, KLF15, KLF2, KLF3, KLF4, KLF5, KYNU, LAMTOR1, LAMTOR2, LAMTOR3, LAMTOR4, LAMTOR5, LCK, LEP, LPIN1, LRP5, LRP6, LRRK2, LYN, MAP3K5, MAPK1, MAPK14,
MAPK3, MAPK8, MAPK9, MAS1, MAVS, MAX, MC4R, MDM2, MEF2C, MGARP, MGMT, MGST1, MGST2, MMP19, MMP2, MMP3, MSX1, MT3, MTHFR, MTOR, MTUS1, MUL1, MYO5A, NDUFS4, NEFL,
NEURL1, NFKB1, NFKBIA, NGF, NKX6-1, NLRP1, NNMT, NOD2, NOTCH1, NOX4, NPFF, NPFFR1, NPFFR2, NPPA, NR1H4, NR4A2, NR4A3, NRF1, NSMF, NTRK1, OGG1, OGT, OPRM1, OTC, OXT,
OXTR, P2RX1, P2RX2, P2RX3, P2RX4, P2RX7, P2RY11, PAK1, PANX1, PARP1, PAX4, PAX6, PCK1, PCSK9, PDE1B, PDE2A, PDE3A, PDE3B, PDE4B, PDE4D, PDGFB, PDGFC, PDGFD, PDGFRA, PDPK1,
PDX1, PDXP, PEA15, PELI1, PER1, PFKFB1, PIK3C3, PIK3R1, PIK3R2, PKLR, PLA2G1B, PLA2G5, PLAT, PLN, PMAIP1, POR, PPARA, PPARG, PPARGC1A, PPARGC1B, PPAT, PPP1R1B, PPP1R9B, PPP2R2A, PPP3CA,
PPP5C, PRKAA1, PRKACA, PRKACB, PRKACG, PRKAR1A, PRKAR1B, PRKAR2A, PRKAR2B, PRKCE, PRKCG, PRKCI, PRKDC, PRKN, PRLH, PSMB2, PTEN, PTGS2, PTK2B, PTPRN, QDPR, QRFPR, RAB10, RAB12, RAB13,
RAB31, RAB8A, RAB8B, RAD51, RALB, RAP1A, RAP1B, RAPGEF1, RAPGEF2, RAPGEF3, RBP4, RELA, REN, RETN, RFTN1, RFTN2, RHOQ, RIGI, RIPK2, RNLS, RPS6KB1, RPTOR, RRAGA, RRAGB, RRAGC,
RRAGD, RYR1, RYR2, RYR3, SCAP, SDC1, SDC2, SELENOS, SELL, SERPINA7, SESN2, SESN3, SFRP1, SFTPC, SH3BP4, SIN3A, SIRT1, SIRT2, SLC18A2, SLC1A2, SLC22A6, SLC22A8, SLC25A33, SLC26A3, SLC26A6,
SLC27A1, SLC2A4, SLC34A1, SLC38A9, SLC3A2, SLC5A5, SLC6A1, SLC6A3, SLC6A4, SLC7A11, SLC8A1, SLC8A3, SLC9A1, SLIT2, SMAD1, SMPD1, SNCA, SNCG, SOCS1, SOD1, SORBS1, SORT1, SOX9, SPARC, SPHK1,
SPIDR, SRC, SRD5A2, SREBF1, SRR, SSH1, SST, SSTR1, SSTR2, SSTR3, SSTR4, SSTR5, STAR, STAT1, STAT6, STC1, STC2, STING1, STK11, STXBP3, TAC1, TACR1, TACR3, TBC1D4, TEK,
TFF1, TFF3, TH, THBD, THBS1, TICAM1, TIMP1, TIMP4, TLR2, TLR3, TMBIM6, TMED10, TNF, TNFAIP3, TNFRSF1A, TNFSF10, TNFSF4, TP73, TRAF2, TRDMT1, TREM2, TRIB3, TRIM16, TRIM24, TRPC3,
TRPV1, TSC1, TSPO, TYMS, UBD, UBE2B, UBR1, UBR2, UCP2, UCP3, UMODL1, UPRT, UQCRC1, UROS, USF1, VAMP2, VCAM1, VGF, WDTC1, WNT1, WNT10B, WT1, XBP1, YES1, YWHAG,
ZEB1
